FANCG
Homo sapiens, Harmonizome dataset MSigDB Cancer Gene Co-expression Modules

Fanconi anemia, complementation group G. The Fanconi anemia complementation group (FANC) currently includes FANCA, FANCB, FANCC, FANCD1 (also called BRCA2), FANCD2, FANCE, FANCF, FANCG, FANCI, FANCJ (also called BRIP1), FANCL, FANCM and FANCN (also called PALB2). The previously defined group FANCH is the same as FANCA. Fanconi anemia is a genetically heterogeneous recessive disorder characterized by cytogenetic instability, hypersensitivity to DNA crosslinking agents, increased chromosomal breakage, and defective DNA repair. The members of the Fanconi anemia complementation group do not share sequence similarity; they are related by their assembly into a common nuclear protein complex. This gene encodes the protein for complementation group G. [provided by RefSeq, Jul 2008] (NCBI Entrez Gene Database, 2189)

Link: http://www.broadinstitute.org/gsea/msigdb/cards/MORF_FANCG
Set type: co-expressed gene
Association: gene-gene associations by co-expression of genes across collections of microarray samples
Measurement: gene expression by microarray or RNA-seq

Genes (164):
RPS6KB2, HSF4, CRYBA4, CALCOCO1, FDXR, TAF2, KLHL18, EIF5B, DKK4, JRK, SLC5A2, CD8B, IKBKG, ECE2, F7, DNA2, TPR, IPCEF1, EML3, NDST1, RFC1, SIK3, DDX11, GFUS, MTX1,
KDM3B, BTD, GSK3B, SSTR5, MFN2, CHD3, MYO9B, NELFB, ZNF592, ZNF500, CDK13, SS18, SLC12A4, LSM12, CCNF, PKN2, CRHR2, SLC24A1, SLC2A1, PKMYT1, DOK1, PPP5C, XPO6, PLIN3, PAFAH1B1,
SPEF1, FRYL, PIGR, HAUS5, ARSL, GALNT2, SLC22A24, SRRT, BAHD1, SH2B1, GTF2H3, MT4, CHD9, MR1, ZNF271P, EXTL3, BMS1, AGER, PHB1, HSPB2, HTR4, WDR62, TMEM11, CLP1, LBP,
HACL2, CDC25C, ERAL1, AP3B1, NFRKB, PARN, TCOF1, LSM1, PAXIP1, HNRNPL, DAXX, MKI67, TMEM94, PML, RASSF1, PIGB, ADAM15, MC2R, CNP, FANCG, TFAP4, WWOX, IMPA1, ATRX, SEC31A,
HTR7, DIP2C, CSNK2A1, ERCC2, MSX1, ENTREP3, PSMD3, PCGF2, SLC30A3, IRF2BP1, PCGF1, RPRD2, AQP5, NUP188, PWP1, MPP2, B4GALT3, ADAMTSL2, PAX8, RBBP8, LDB1, NUDT3, RPA2, ENTREP1, MEA1,
PCBP3, CLPX, BCL2, PRKCSH, PMF1, IGSF9B, PPIL2, PITPNM1, ZKSCAN3, NUP62, SFSWAP, RANBP2, LEPROTL1, RERE, NFYB, AGPAT1, CARD10, DTNA, SMC5, CSTF3, KIFC3, PVT1, DNAJC7, TTI1, CPSF4,
AMFR, IRF2, BPHL, WHR1, NKRF, MGAT1, DDB1, SLC6A9, PRKAG1, SLC25A11, SLC4A3, GRIK5, POLR2A, GRIP2
